Organism: Xenopus tropicalis
Source: Gene Ontology annotations
Aspect: biological process
Evidence codes: IBA biological aspect of ancestor; IEA electronic annotation

Genes annotated directly (3):
- aldh3a2: acts upstream of or within, IEA | involved in, IBA
- aldh3b1: acts upstream of or within, IEA | involved in, IBA
- aldh3b4: acts upstream of or within, IEA | involved in, IBA

Genes annotated directly: involved in, IBA (8):
aldh16a1, aldh1a1, aldh1a2, aldh1a3, aldh1b1, aldh1l1, aldh1l2, aldh9a1

Further genes annotated to more specific terms (27):
adh4, adh5, agxt2, akr1a1, aldh2, bco1, bco2, bco2l, esd, gatd1, hagh, haghl, hyi, LOC105947067, mgat4a, park7, pdxk, pnkd, pnpo, rdh13, rpe, rpe65, rpia, shpk, taldo1,
tkt, tpi1

GO term: aldehyde metabolic process
The chemical reactions and pathways involving aldehydes, any organic compound with the formula R-CH=O, as carried out by individual cells.
Identifier: GO:0006081
Synonyms: aldehyde metabolism; alkanal metabolic process; alkanal metabolism
Parent terms: is a metabolic process
Child terms with annotated genes: methylglyoxal metabolic process (5); glyceraldehyde-3-phosphate metabolic process (7); retinal metabolic process (5); pyridoxal 5'-phosphate metabolic process (2); aldehyde biosynthetic process (3); aldehyde catabolic process (10); formaldehyde metabolic process (3); glyoxylate metabolic process (3); glyoxal metabolic process (1)
